# TIMOLOL

Organism: Homo sapiens
Source: Harmonizome dataset DGIdb Drug Targets 2026
Set type: drug
Association: protein-drug associations by data aggregation and curation
Measurement: association by data aggregation

1,2,5-Thiadiazole substituted at the 3 position by a 3-(tert-butylamino)-2-hydroxypropoxy group and at the 4 position by a morpholin-4-yl group. The (S)-(-) enantiomer, also known as timolol, is a beta-adrenergic antagonist and is used in the mangement of glaucoma, hypertension, angina pectoris and myocardial infarction, and for the prevention of migraine. (Chemical Entities of Biological Interest Ontology, CHEBI_39465)

Genes (3):
- ADRB1 (adrenoceptor beta 1)
- ADRB2 (adrenoceptor beta 2)
- CYP2D6 (cytochrome P450 family 2 subfamily D member 6 (gene/pseudogene))

Link: https://dgidb.org/results?searchType=drug&searchTerms=TIMOLOL
